Gene list: Fetal Membranes, Premature Rupture
Species: Homo sapiens
Database: Harmonizome dataset HuGE Navigator Gene-Phenotype Associations
Set type: phenotype
Association: gene-phenotype associations by automated GWAS curation
Measurement: genetic association by text-mining

Genes (199):
ACE, ADRB2, AGT, AGTR1, ANG, ANGPT2, APOA1, APOB, APOC3, APOE, AQP2, CCL2, CCR2, CD14, CD55, CETP, CFTR, COL1A1, COL1A2, COL3A1, COL4A1, COL4A2, COL4A3, COL4A4, COL4A5,
COL4A6, COL5A1, COL5A2, CRHR1, CRHR2, CSF1, CSF2, CSF3, CXCL8, CXCR1, CXCR2, DEFA5, DEFB1, DLAT, EDN1, ELN, ESR1, ESR2, F12, F13A1, F13B, F2, F3, F5, F7,
FABP2, FAS, FGB, FGF1, FGF2, FGF4, FLT1, FLT4, FN1, GJA4, GJB2, GNB3, GP1BA, HLA-E, HLA-G, HP, HPGD, HSPA4, HSPG2, HTR2A, IFNG, IFNGR1, IFNGR2, IGF1, IGF1R,
IGF2, IGF2R, IL10, IL10RA, IL12A, IL12B, IL12RB1, IL12RB2, IL13RA2, IL18, IL18BP, IL1A, IL1B, IL1R1, IL1R2, IL1RAPL1, IL1RN, IL2, IL2RA, IL3, IL3RA, IL4, IL4R, IL5, IL5RA,
IL6, IL6R, IL9, IL9R, IRS1, ITGB3, LEP, LIPC, LOXL1, LPA, LPL, LTA, LTF, LYZ, MBL2, MGP, MIF, MMP1, MMP10, MMP11, MMP12, MMP13, MMP14, MMP15, MMP16,
MMP17, MMP19, MMP2, MMP3, MMP7, MMP8, MMP9, MTHFR, NFKB1, NOD2, NOS2, NOS3, NPPA, NPR1, NPY, OXTR, PAFAH1B1, PDGFB, PDGFC, PECAM1, PGF, PIGF, PLAT, PLAU, PLAUR,
PON1, PPARA, PPARG, PROC, PROS1, PTGER1, PTGER2, PTGER3, PTGER4, PTGS1, PTGS2, RAN, REN, RLN2, SELE, SELP, SERPINC1, SERPINE1, SERPINH1, SFTPC, SOD3, SPARC, TAP1, TBXAS1, TGFB1,
THBD, THBS1, THBS4, THPO, TIMP1, TIMP2, TLR1, TLR2, TLR3, TLR4, TLR5, TLR6, TLR9, TNF, TNFRSF1A, TNFRSF1B, TNR, VCAN, VDR, VEGFA, VEGFB, VEGFC, VEGFD, VWF
